# phospholipid biosynthesis II (Kennedy pathway)

Organism: Saccharomyces cerevisiae
Source: YeastCyc, ConsensusPathDB

Genes (2):
- ECT1 (ethanolamine-phosphate cytidylyltransferase)
- EKI1 (bifunctional choline kinase/ethanolamine kinase EKI1)
